Organism: Mus musculus
Source: Enrichr library MGI Mammalian Phenotype 2017
Set type: genes associated with a phenotype

Genes (65):
Cacnb4, Prkcd, Fasl, Il2rb, Tnfrsf21, Zap70, Dlk1, Nfkbie, Igha, Dusp4, Ptpn22, Gabpb2, Ccr5, Fas, Abcb1b, Lyn, Ccr4, Foxp3, Tnfrsf13b, Cd22, HLA-DOA, Nfatc2, Il13ra1, Gadd45a, CCL13,
Tnip1, Bhlhe40, Cd274, Siae, Lat, Tnfsf13, Tank, Nfkb1, Tcra, Ccr7, Adcy9, Jak1, Uxs1, Sema4b, Efhd2, Zscan10, Gpr132, Stat6, Tnfsf10, Ppia, Fcgr2b, Cabin1, Pkn1, Il6st, Tcirg1,
Rasgrp1, CMAHP, Retnlb, Il2, Rgs13, Cyld, Rnf128, Ash1l, Cdkn1a, Il10, Flg, Ifng, Mir150, Myd88, Ikzf3

Gene list: MP:0008499 increased IgG1 level
